microRNA: hsa-miR-92a-2-5p
Species: Homo sapiens
Database: DIANA-TarBase v9

Targets supported by PAR-CLIP (83):
AHCYL2 ANKRD40 AP1G1 APLP2 ARID5B ATXN2 BBS7 BCAT2 CAND1 CBFA2T2 CDKL3 CHD9 CITED2 CLIC1 CLPX CTNNB1 CTNND1 DENND5B DGKH DHRS7 DICER1 E2F4 EIF4G2 FAM222B FNIP2
GBA2 GPR84 HDAC2 HOMEZ IL2RG KDM6A L3MBTL3 LILRB1 LIN9 LMTK1 LSP1 MAPKAP1 MAX MIER1 MPZL1 MT-ND4 MT-ND5 MTNAP1 MTPN MYBL2 NR3C1 NREP NTRK2 NUCKS1 PARP14
PBX3 PCNA PRKAB2 PROSER1 RIC1 SARAF SEPTIN2 SLC25A28 SMAD4 SMIM48 SNRNP200 SNX1 SPOPL STYX SYVN1 TBCK TBX15 TENT4A TMBIM6 TMEM156 TMEM59 TNRC6A U2AF2 UBP1 WAC
WDR44 WDR81 YIF1B YTHDC2 ZBTB34 ZC3H12C ZNF275 ZNF627
